Pathway: Benazepril Metabolism Pathway
Species: Rattus norvegicus
Database: SMPDB, Enrichment Map gene sets
Identifier: SMP0000591
Note: members projected from human orthologs

Genes (1):
- Ace (angiotensin I converting enzyme)
